Organism: Rattus norvegicus
Source: Gene Ontology annotations
Aspect: biological process
Evidence codes: IEP expression pattern

Genes annotated directly (9):
- Alad (aminolevulinate dehydratase): involved in, IEP PMID:16566714
- Anxa5 (annexin A5): involved in, IEP PMID:11578147
- Atp7a (ATPase copper transporting alpha): involved in, IEP PMID:24316150
- Cldn1 (claudin 1): involved in, IEP PMID:17439918
- Dnmt1 (DNA methyltransferase 1): involved in, IEP PMID:22764079
- Hmbs (hydroxymethylbilane synthase): involved in, IEP PMID:16566714
- Hnrnpk (heterogeneous nuclear ribonucleoprotein K): involved in, IEP PMID:33576715
- Ptgs2 (prostaglandin-endoperoxide synthase 2): involved in, IEP PMID:25193092
- Ucp2 (uncoupling protein 2): involved in, IEP PMID:33576715

GO term: cellular response to lead ion
Any process that results in a change in state or activity of a cell (in terms of movement, secretion, enzyme production, gene expression, etc.) as a result of a lead ion stimulus.
Identifier: GO:0071284
Parent terms: is a response to lead ion; is a cellular response to metal ion
